Organism: Homo sapiens
Source: Enrichr library PFOCR Pathways 2023
Set type: genes read from a pathway figure of a published paper
Resource: https://pfocr.wikipathways.org/

Genes (11):
- AMOT (angiomotin)
- CCN2 (cellular communication network factor 2)
- JAG1 (jagged canonical Notch ligand 1)
- LATS1 (large tumor suppressor kinase 1)
- LATS2 (large tumor suppressor kinase 2)
- MST1 (macrophage stimulating 1)
- NF2 (NF2, moesin-ezrin-radixin like (MERLIN) tumor suppressor)
- NOTCH2 (notch receptor 2)
- RHO (rhodopsin)
- SCRIB (scribble planar cell polarity protein)
- TAFAZZIN (tafazzin, phospholipid-lysophospholipid transacylase)

Set: PMC5285449 F1
Study: PMC5285449
